# multiple epiphyseal dysplasia type 4

Organism: Homo sapiens
Source: GenCC gene-disease validity submissions

Genes (1):
- SLC26A2 (solute carrier family 26 member 2): moderate (autosomal recessive, Ambry Genetics); supportive (autosomal recessive, Orphanet) PMID:20301483; definitive (autosomal recessive, G2P) PMID:12966518

Identifier: MONDO:0009189
